SASH3 (Homo sapiens): relations recorded in MSigDB transcription factor motif sets

SASH3 has its expression controlled by CBFA2T2; CBFA2T3; ELK1; ETS1; ETS2; MAX; MAZ; MYC; RUNX1; STAT6.